Met (Methoprene-tolerant)
Drosophila melanogaster, GTRD 18.06

Method: at least one ChIP-seq meta-cluster of the factor in the promoter, -1000 to +100 bp from the transcription start site

Bound genes (735):
140up, aay, Ac13E, Ac78C, Acat1, Acn, Adck1, Adgf-A2, Aef1, Alg3, alt, Ama, amon, AMPdeam, Amun, Ank2, AnxB10, Apoltp, app, APP-BP1, apt, Aptx, Argk1, armi, Art3,
aru, AsnS, ASPP, asRNA:CR43243, asRNA:CR44429, asRNA:CR44431, asRNA:CR44512, asRNA:CR45264, asRNA:CR45682, asRNA:CR45714, asRNA:CR46145, asRNA:CR46264, Atg17, Atg2, Atpalpha, B52, Bacc, barc, bark, bbg, bbx, bcd, Bdp1, ben, Best2,
bgcn, Bhmt, bic, blow, blw, bowl, Brf, brwl, bves, C1GalTA, C3G, Ca-alpha1T, CAH3, can, CAP, capu, CBP, Cbs, Cchl, CG10077, CG10338, CG10383, CG10413, CG10433, CG10467,
CG10555, CG10584, CG10602, CG10660, CG10694, CG10747, CG10962, CG11041, CG11151, CG11357, CG11378, CG1142, CG11710, CG11898, CG11899, CG11964, CG1208, CG12093, CG12118, CG12194, CG12268, CG1227, CG12316, CG12379, CG12643,
CG12708, CG1275, CG12877, CG12935, CG13016, CG13018, CG13082, CG13384, CG13390, CG13501, CG13566, CG13631, CG13743, CG13896, CG13931, CG13933, CG14100, CG14207, CG14435, CG14818, CG14965, CG14968, CG15019, CG15172, CG15390,
CG15628, CG15646, CG15717, CG15747, CG15771, CG15784, CG15822, CG15905, CG1602, CG1607, CG1632, CG1635, CG1662, CG17075, CG17294, CG17574, CG17646, CG17726, CG17754, CG17982, CG18128, CG18418, CG18480, CG18622, CG1907,
CG2145, CG2200, CG2246, CG2608, CG2772, CG2816, CG2921, CG2930, CG2993, CG3009, CG30197, CG31076, CG31145, CG31176, CG31262, CG31778, CG31789, CG31808, CG32022, CG32100, CG32115, CG32137, CG32182, CG32243, CG32267,
CG32512, CG32547, CG32720, CG32767, CG32982, CG33116, CG3348, CG33946, CG34038, CG34056, CG34126, CG34206, CG34221, CG34309, CG34316, CG3437, CG34417, CG3552, CG3603, CG3609, CG3638, CG3699, CG3860, CG3919, CG3961,
CG4116, CG42260, CG42268, CG42306, CG42353, CG42394, CG42524, CG42637, CG42694, CG42747, CG42808, CG4297, CG43102, CG4313, CG4338, CG43658, CG43783, CG43814, CG4408, CG44569, CG44838, CG4496, CG4497, CG45064, CG45065,
CG45544, CG4558, CG4586, CG4658, CG4743, CG4766, CG4839, CG4860, CG5098, CG5254, CG5439, CG5541, CG5611, CG5757, CG5758, CG5805, CG5846, CG5888, CG5910, CG6106, CG6231, CG6511, CG6550, CG6565, CG6770,
CG6785, CG6891, CG6927, CG7080, CG7099, CG7183, CG7328, CG7330, CG7342, CG7362, CG7369, CG7379, CG7394, CG7694, CG7720, CG7737, CG7943, CG7988, CG7992, CG8004, CG8034, CG8046, CG8079, CG8100, CG8188,
CG8320, CG8420, CG8490, CG8531, CG8892, CG9471, CG9514, CG9522, CG9737, CG9815, CG9921, CG9948, CG9981, chas, chb, Chchd2, chif, CHMP2B, Chro, Cht11, Cht7, Ciao1, cic, cin, ckn,
cnc, Cnx99A, Coa8, Coq3, Coq7, Cp190, cpo, Cpr47Ed, Cpr62Ba, Cpr72Eb, CR15345, CR42490, CR43670, CROT, cry, cu, Cyp310a1, Cyp6a2, Cyp6t1, Cyp6v1, Dad1, DCP2, deltaCOP, DhpD, Dic1,
dlg1, DNaseII, dnc, Dpit47, Dpp10, dpr14, dpr20, ds, Dsp1, Dtwd2, Duox, Dus2, Dys, E(spl)m3-HLH, E(spl)m7-HLH, E(spl)mdelta-HLH, ebd2, eIF2Bbeta, eIF2beta, eIF5B, elav, Elp5, Elp6, EndoG, Eno,
Ent2, Ets96B, Fam92, Fas2, Fatp2, FBgn0021818, FBgn0028336, FBgn0086031, FBgn0086080, FBgn0259700, FBgn0264816, FBgn0265180, FBgn0265191, FBgn0266441, FBgn0266452, Fbxl4, Fer1HCH, Fer2LCH, Fhos, Fkbp14, fkh, fliI, Fmo-1, Fmo-2, fng,
for, fray, fru, fw, fws, gce, Gcn5, GIIIspla2, Gint3, GlcT, Glt, Gmap, Gmppa, GNBP1, GNBP2, GNBP3, Gprk2, Gr32a, GrlHz, Gs2, GstT4, GstZ2, Gyc76C, H2.0, Hasp,
Hat1, HemK2, HERC2, Hers, Hexo2, Hmgs, HmgZ, HP6, Hpf1, HPS1, Hrb87F, Hrd3, Hs3st-A, Hsc70-5, Hsp83, htk, Idh3g, Ids, Idua, Ing5, Ino80, IntS6, Ir94h, Irbp18, Jhbp2,
Jheh1, jigr1, js, Kah, Kal1, Kank, Karl, l(1)G0320, l(2)34Fd, l(2)k01209, l(3)04053, l(3)neo38, Lamtor3, Ldh, LeuRS-m, lin-52, Lip3, lncRNA:CR31044, lncRNA:CR31840, lncRNA:CR32636, lncRNA:CR32660, lncRNA:CR34335, lncRNA:CR42657, lncRNA:CR42794, lncRNA:CR43126,
lncRNA:CR43287, lncRNA:CR43475, lncRNA:CR43644, lncRNA:CR43650, lncRNA:CR43704, lncRNA:CR43716, lncRNA:CR43940, lncRNA:CR43963, lncRNA:CR43988, lncRNA:CR44091, lncRNA:CR44096, lncRNA:CR44149, lncRNA:CR44222, lncRNA:CR44365, lncRNA:CR44498, lncRNA:CR44503, lncRNA:CR44546, lncRNA:CR44547, lncRNA:CR44589, lncRNA:CR44619, lncRNA:CR44635, lncRNA:CR44636, lncRNA:CR44700, lncRNA:CR44709, lncRNA:CR44773,
lncRNA:CR44893, lncRNA:CR44895, lncRNA:CR44936, lncRNA:CR45277, lncRNA:CR45568, lncRNA:CR45593, lncRNA:CR45643, lncRNA:CR45650, lncRNA:CR45754, lncRNA:CR45820, lncRNA:CR46036, lncRNA:CR46061, lncRNA:CR46102, lncRNA:flam, loj, Lon, Lpin, Mad, Magi, MagR, magu, mal, Mal-A5, mamo, Mcad,
Mcm2, mdy, Mec2, MED15, mei-41, Mer, MFS10, MFS18, mgl, Mgstl, Mhcl, mir-2491, mlt, Mob2, Mon1, moody, mrj, MRP, mRpL41, mRpS10, mRpS2, mrt, msi, Msp300, Msr-110,
Mtap, mthl1, Mtl, MYPT-75D, Nadk2, ND-42, ND-75, ND-ASHI, nej, Nepl19, Nepl20, ninaG, NLaz, nord, Nplp1, nrv1, nw, Obp83g, Obp99b, orb2, org-1, Osi24, osp, OtopLa, out,
P5CDh1, PAN3, par-6, pasi1, pbl, pdgy, Pdp, Pex11ab, Pgant9, Pgk, PGRP-LB, ph-p, PH4alphaNE1, PHDP, phr6-4, Phyhd1, pico, PIG-F, PIG-G, PIG-L, PIG-Q, pigs, Pih1D1, Pld3, PNPase,
pod1, PolD2, Polr2B, Polr3E, Poxm, prage, pre-mod(mdg4)-AB, pre-mod(mdg4)-AD, pre-mod(mdg4)-AE, pre-mod(mdg4)-C, pre-mod(mdg4)-E, pre-mod(mdg4)-U, pre-mod(mdg4)-V, pre-mod(mdg4)-W, pre-mod(mdg4)-X, pre-mod(mdg4)-Y, prtp, psidin, Ptp99A, Ptpmeg2, PTPMT1, px, Pyroxd1, qsm, Rab39,
Rab5, Rad51D, RapGAP1, rau, rdgC, Rdh1, rdog, Reck, Regnase-1, regucalcin, Reph, RhoGAP16F, RhoGDI, RluA-1, Rme-8, Rnp4F, row, RPA1, RpL17, RpL32, Rpn5, RpS10b, RpS15Aa, RpS28b, RpS5a,
Rrp40, Rsbp15, rt, Rtel1, Sarm, SCaMC, scaRNA:MeU5-C46, Sclp, Sdr, sds22, sea, Sesn, Setd3, Sfmbt, sgg, sgll, shep, shop, Sidpn, Sk2, sls, sm, smg, Smyd3, Snapin,
snoRNA:Psi28S-1232, SNRPG, sotv, sp3, spi, spidey, spn-B, Spn100A, spri, Sptr, Sptz, Sqor, SrpRbeta, Ssl1, St2, stet, stg, stnA, stnB, Stt3A, stwl, sty, Svil, swa, Syx16,
Syx1A, Syx4, t-cup, Tak1, Tango2, tank, Tcs5, Ten-a, TH1, Timp, tin, Tina-1, Tm1, Tmf, tmod, Tnpo-SR, Tob, TP53INP, Traf4, Traf6, TRAM, trio, Trmt6, tRNA:Gln-TTG-2-1, tRNA:Glu-CTC-3-1,
tRNA:Gly-GCC-1-6, tRNA:His-GTG-1-2, tRNA:His-GTG-1-3, tRNA:Leu-CAA-2-2, trol, Trpm, Tsp29Fb, Tsp42El, Tsp42Eq, Tsp42Er, Ttc19, tth, tty, tutl, twz, tyn, U2af50, Ugalt, Ugt302E1, Ugt302K1, UK114, unc-5, usp, Utx, veil,
ver, Wdr37, whd, wrd, X11Lbeta, Xe7, yin, Ype, ZnT63C, ZnT77C
